Organism: Macaca mulatta
Source: Gene Ontology annotations
Aspect: biological process
Evidence codes: IEA electronic annotation; ISS sequence or structural similarity

Genes annotated directly (4):
- DYNC1H1 (dynein cytoplasmic 1 heavy chain 1): involved in, IEA
- MLC1 (modulator of VRAC current 1): involved in, IEA; ISS
- NUMA1 (nuclear mitotic apparatus protein 1): involved in, IEA
- SPAG5 (sperm associated antigen 5): involved in, IEA

Further genes annotated to more specific terms (83):
ABCA12, ACTN2, AKAP5, AKT1, ANXA2, B3GAT3, BAG3, BORCS5, CAMK1, CDH1, CEP131, CEP290, CHP2, CPSF6, DAB2, DHX9, DMAP1, ECT2, EHD1, EHD2, EIPR1, EMD, EP300, EZR, FLNA,
GAS6, GRK2, HCLS1, HDAC3, HYAL2, ICE1, IPO5, JUP, KHDRBS1, KIF20B, LDLRAP1, LEP, MAVS, MLLT6, MSN, NEDD4, NF2, OAZ1, OAZ2, OAZ3, PCM1, PCNT, PDCD10, PIK3R1, PIK3R2,
PLA2G4E, PLK3, PRKCD, PRKD1, PRP4K, PRR5L, PTPN22, PTPN23, RAB21, RAPGEF3, RBM22, RDX, RIOK2, RIPOR1, RUFY4, SCP2, SFN, SIRT6, SORL1, STK11, STX11, STX18, TARDBP, TBC1D20, TGFB1,
TPR, TRIM28, UBR5, XPO4, YWHAE, ZC3H12A, ZFAND1, ZPR1

GO term: positive regulation of intracellular transport
Any process that activates or increases the frequency, rate or extent of the directed movement of substances within cells.
Identifier: GO:0032388
Synonyms: up regulation of intracellular transport; up-regulation of intracellular transport; upregulation of intracellular transport
Parent terms: is a regulation of intracellular transport; is a positive regulation of cellular process; is a positive regulation of transport
Regulates: positively regulates intracellular transport
Child terms with annotated genes: positive regulation of intracellular lipid transport (4); positive regulation of nucleocytoplasmic transport (43); positive regulation of intracellular protein transport (54); positive regulation of vesicle transport along microtubule (2); positive regulation of ER to Golgi vesicle-mediated transport (3); positive regulation of vacuolar transport (1); positive regulation of retrograde transport, endosome to Golgi (1); positive regulation of intraciliary retrograde transport (1); positive regulation of early endosome to late endosome transport (7); positive regulation of retrograde axon cargo transport (1); positive regulation of endocytic recycling (7)
